Organism: Caenorhabditis elegans
Source: Gene Ontology annotations
Aspect: cellular component
Evidence codes: IBA biological aspect of ancestor; IEA electronic annotation

Genes annotated directly (3):
- tftc-1 (GTF3C1 extended winged-helix domain-containing protein): part of, IEA; IBA
- tftc-3 (TPR_REGION domain-containing protein): part of, IBA
- tftc-5: part of, IEA; IBA

GO term: transcription factor TFIIIC complex
A heterotrimeric transcription factor complex that is involved in regulating transcription from RNA polymerase III (Pol III) promoters. TFIIIC contains three conserved subunits that associate with the proximal Pol III promoter element, and additional subunits that associate with sequence elements downstream of the promoter and are more diverged among species. It also functions as a boundary element to partition genome content into distinct domains outside Pol III promoter regions.
Identifier: GO:0000127
Parent terms: is a RNA polymerase III transcription regulator complex
